GO0047617 acyl coa hydrolase activity
Mus musculus, miEAA, miRWalk GO mature

microRNAs (3):
mmu-miR-149-5p, mmu-miR-324-3p, mmu-miR-7b-5p
